ApoC-III messenger RNA (APOC3 mRNA)
Therapeutic Target Database, successful target

Gene: APOC3
Synonyms: Apolipoprotein CIII (mRNA); Apolipoprotein C3 (mRNA); Apolipoprotein C-III (mRNA); ApoC-III (mRNA); Apo-CIII (mRNA)
Class: mRNA target
Function: Plays a multifaceted role in triglyceride homeostasis. Intracellularly, promotes hepatic very low density lipoprotein 1 (VLDL1) assembly and secretion; extracellularly, attenuates hydrolysis and clearance of triglyceride-rich lipoproteins (TRLs). Impairs the lipolysis of TRLs by inhibiting lipoprotein lipase and the hepatic uptake of TRLs by remnant receptors. Formed of several curved helices connected via semiflexible hinges, so that it can wrap tightly around the curved micelle surface and easily adapt to the different diameters of its natural binding partners. Component of triglyceride-rich very low density lipoproteins (VLDL) and high density lipoproteins (HDL) in plasma.

Drugs by highest clinical status
Approved: Volanesorsen
Phase 3: ARO-APOC3; Olezarsen
Phase 1: ISIS-APOCIII
